# glomerular parietal epithelial cell differentiation

Organism: Bos taurus
Source: Gene Ontology annotations
Aspect: biological process
Evidence codes: IEA electronic annotation

The process in which a relatively unspecialized cell acquires specialized features of a glomerular parietal epithelial cell. Glomerular parietal epithelial cells are specialized epithelial cells that form tight junctions as a barrier to protein transport.

Genes annotated directly (1):
- PROM1 (prominin 1): involved in, IEA

Further genes annotated to more specific terms (1):
FOXJ1

Identifier: GO:0072139
Parent terms: is a glomerular epithelial cell differentiation
Child terms with annotated genes: glomerular parietal epithelial cell development (1)
